# 19808870-ST3

Organism: Homo sapiens
Source: Harmonizome dataset GeneSigDB Published Gene Signatures
Set type: PubMedID
Association: gene-PubMedID associations by PubMedID of publication reporting gene signature
Measurement: association by data aggregation

Genes (22):
- STK39 (serine/threonine kinase 39)
- DDR1 (discoidin domain receptor tyrosine kinase 1)
- PCK1 (phosphoenolpyruvate carboxykinase 1)
- CDK17 (cyclin dependent kinase 17)
- ERBB3 (erb-b2 receptor tyrosine kinase 3)
- IKBKB (inhibitor of nuclear factor kappa B kinase subunit beta)
- PCBP2 (poly(rC) binding protein 2)
- FGFR1 (fibroblast growth factor receptor 1)
- STK32B (serine/threonine kinase 32B)
- DUSP4 (dual specificity phosphatase 4)
- SGK3 (serum/glucocorticoid regulated kinase family member 3)
- NBEA (neurobeachin)
- NME5 (NME/NM23 family member 5)
- ITPK1 (inositol-tetrakisphosphate 1-kinase)
- MAP3K12 (mitogen-activated protein kinase kinase kinase 12)
- HSPB8 (heat shock protein family B (small) member 8)
- NME3 (NME/NM23 nucleoside diphosphate kinase 3)
- FGFR3 (fibroblast growth factor receptor 3)
- IRS1 (insulin receptor substrate 1)
- KIF13B (kinesin family member 13B)
- PRKG1 (protein kinase cGMP-dependent 1)
- DCLK1 (doublecortin like kinase 1)

Study: PMID:19808870
Link: http://genesigdb.org/genesigdb/signaturedetail.jsp?signatureId=19808870-ST3
